histone H3K23 ubiquitin ligase activity
Macaca mulatta, Gene Ontology annotations

Catalysis of the transfer of a ubiquitin molecule to histone 3 at the lysine-23 residue.

Identifier: GO:0140234
Parent terms: is a histone H3 ubiquitin ligase activity
Aspect: molecular function
Evidence codes: IEA electronic annotation

Genes annotated directly (2):
- HLTF (helicase like transcription factor): enables, IEA
- UHRF1 (ubiquitin like with PHD and ring finger domains 1): enables, IEA
